Gene list: Human papillomavirus type 137 transforming protein (gene: E6)
Species: Homo sapiens
Database: Enrichr library Virus-Host PPI P-HIPSTer 2020
Set type: human proteins that interact, or are predicted to interact, with a virus or viral protein
Resource: http://phipster.org/

Genes (12):
BAG3, GRB2, SFN, SRC, STAT1, STAT3, YWHAB, YWHAE, YWHAG, YWHAH, YWHAQ, YWHAZ
